Disease: microcephaly, seizures, and developmental delay
Species: Danio rerio
Database: Alliance of Genome Resources disease annotations
Description: A developmental and epileptic encephalopathy characterized by microcephaly, infantile onset of seizures and developmental delay that has material basis in homozygous or compound heterozygous mutation in the PNKP gene on chromosome 19q13.
Identifier: DOID:0080457
Synonyms: DEE10; developmental and epileptic encephalopathy 10; early infantile epileptic encephalopathy 10; EIEE10; MCSZ
Parent terms: is a early infantile epileptic encephalopathy; is a autosomal recessive disease; is a developmental and epileptic encephalopathy; is a microcephaly; is a visual epilepsy; is a Developmental Disabilities
Evidence codes: IEA electronic annotation

Associated genes (1):
- pnkp (polynucleotide kinase 3'-phosphatase): implicated via orthology, IEA based on PNKP (Hsa)
